pericentric heterochromatin formation
Rattus norvegicus, Gene Ontology annotations

The compaction of chromatin located adjacent to the CENP-A rich centromere 'central core' and characterized by methylation of histone H3K9, into heterochromatin, resulting in the repression of transcription at pericentric DNA.

Identifier: GO:0031508
Synonyms: centromere chromatin silencing; centromeric heterochromatin biosynthesis; centromeric heterochromatin formation; centromeric silencing; chromatin silencing at centromere; heterochromatic silencing at centromere
Parent terms: is a constitutive heterochromatin formation
Aspect: biological process
Evidence codes: IBA biological aspect of ancestor; IEA electronic annotation; ISO sequence orthology

Genes annotated directly (8):
- Cenpv (centromere protein V): involved in, IBA; IEA; ISO
- ENSRNOG00000063631: involved in, IEA
- G2e3 (G2/M-phase specific E3 ubiquitin protein ligase): involved in, IEA; ISO
- Suv39h1 (SUV39H1 histone lysine methyltransferase): involved in, IEA; ISO
- Hells (helicase, lymphoid specific): involved in, ISO
- Dicer1 (dicer 1 ribonuclease III): acts upstream of or within, ISO
- Suv39h2 (SUV39H2 histone lysine methyltransferase): involved in, IEA; ISO
- Sirt6 (sirtuin 6): involved in, ISO
